Cancer stem cell, Peripheral blood, Prostate Cancer
Homo sapiens, CellMarker 2.0

Papers: On-chip immunoelectrophoresis of extracellular vesicles released from human breast cancer cells. PloS one 2015 (PMID 25928805)
Tissue: Peripheral blood
Condition: Prostate Cancer

Marker genes (1):
- CD44 (CD44 molecule (IN blood group)): experiment (PMID 25928805)
